DG(20:1n9/0:0/20:2n6)
Homo sapiens, Harmonizome dataset HMDB Metabolites of Enzymes

Link: http://www.hmdb.ca/metabolites/HMDB56222
Set type: metabolite
Association: protein-metabolite associations by manual literature curation
Measurement: association by literature curation

Genes (108):
PGS1, ARHGAP29, VAV3, CDIPT, AWAT1, MOGAT1, PRKCE, PRKCG, PLCB4, PNLIPRP1, PRKD3, RASGRP4, PLPP3, PRKCI, PRKD2, STAC3, CDS2, PRKCA, RASGRP2, CDC42BPA, DGKG, ARHGEF2, PRKD1, PNLIPRP3, CIT,
SGMS2, DGKQ, PLCB1, ROCK2, SLC27A1, CHPT1, PLCD4, LIPC, PRKCD, CDC42BPB, DAGLB, CDS1, PLCD3, DGAT2, AKAP13, TRPC6, DAGLA, DEF8, ARAF, PNPLA3, LIPF, ARHGEF28, TRPC7, DGKK, PNLIP,
UNC13C, MOGAT2, RASGRP1, PNPLA2, PLPP2, PLPP1, VAV2, PNPLA4, PLCH2, PLCB2, PNLIPRP2, PLEKHM1, MYO9B, RAF1, LPL, GAL3ST1, TNS2, SGMS1, DGAT2L6, BRAF, DGKH, ARHGAP45, AGK, ROCK1, PCYT1A,
MOGAT3, PLCD1, PRKCZ, UNC13B, PLCB3, DGKE, DGAT1, RASSF1, PRKCH, RAPGEF2, TRPC3, PLCG1, PLCH1, LIPE, PRKCQ, DGKI, DGKD, KSR1, CDC42BPG, DGKA, PLCZ1, AWAT2, PITPNM1, LIPG, PLCG2,
CEL, UNC13A, KSR2, PLCE1, PRKCB, DGKB, GMIP, PLEKHM3
